# KDM3A (lysine demethylase 3A) (part 2 of 2)

Organism: Homo sapiens
Source: TFLink, small- and large-scale evidence

Targets, continued:
MYORG, MYRF, MZT1, MZT2B, N4BP1, N4BP2, N4BP2L1, NAA20, NAA25, NAA35, NAA50, NAAA, NAALAD2, NAB1, NAB2, NABP1, NABP2, NADK, NADK2, NAE1, NAF1, NAGA, NAGK, NAGLU, NAGPA,
NAGS, NAIF1, NANOS1, NANS, NAP1L3, NAPA, NARF, NAT10, NAT8, NAT9, NAXD, NBAS, NBEAL2, NBN, NBPF12, NBPF19, NBPF9, NCAPG, NCAPG2, NCBP2, NCBP2AS2, NCBP2L, NCBP3, NCEH1, NCKIPSD,
NCOA1, NCOA2, NCOA3, NCOA4, NCOA7, NCOR2, NCR3LG1, NCSTN, NDC1, NDC80, NDE1, NDFIP1, NDFIP2, NDOR1, NDRG2, NDST1, NDST2, NDUFA11, NDUFA12, NDUFA13, NDUFA6, NDUFA7, NDUFA8, NDUFA9, NDUFAB1,
NDUFAF1, NDUFAF3, NDUFAF4, NDUFAF5, NDUFAF6, NDUFAF8, NDUFB10, NDUFB6, NDUFB7, NDUFB9, NDUFC2, NDUFC2-KCTD14, NDUFS1, NDUFS2, NDUFS3, NDUFS4, NDUFS7, NDUFS8, NECAB2, NECAP1, NECAP2, NECTIN1, NECTIN2, NECTIN3, NEDD1,
NEDD4, NEDD4L, NEK10, NEK11, NEK2, NEK3, NEK4, NEK5, NEK7, NEK8, NEK9, NELFB, NELFCD, NEMP1, NEMP2, NES, NET1, NETO2, NEU1, NEU3, NEU4, NEURL2, NEURL3, NF2, NFATC2IP,
NFATC3, NFATC4, NFE2L2, NFIA, NFIC, NFKB1, NFKB2, NFKBIA, NFKBIL1, NFKBIZ, NFRKB, NFS1, NFXL1, NFYA, NFYB, NFYC, NGDN, NGEF, NGFR, NGLY1, NGRN, NHERF1, NHLRC1, NHLRC2, NHP2,
NIBAN2, NIBAN3, NICN1, NID1, NIM1K, NINJ1, NIPA1, NIPAL2, NIPAL3, NIPSNAP2, NIPSNAP3B, NISCH, NIT1, NKAIN1, NKAIN4, NKAPD1, NKD1, NKIRAS2, NKPD1, NKTR, NLE1, NLGN2, NLK, NLN, NLRC4,
NLRC5, NLRX1, NMB, NME1, NME2, NME6, NMNAT1, NMRAL1, NMRK1, NNT, NOAZFP, NOB1, NOC3L, NOC4L, NOCT, NOL10, NOL3, NOL4L, NOL6, NOL7, NOL8, NOL9, NOLC1, NOM1, NOMO3,
NOP10, NOP14, NOP16, NOP2, NOP53, NOP56, NOS3, NOSIP, NOTCH2NLA, NOXA1, NPAS1, NPAT, NPDC1, NPHP1, NPHS1, NPIPB2, NPLOC4, NPM1, NPM2, NPM3, NPPB, NPPC, NPR1, NPRL2, NPRL3,
NPTN, NPW, NQO2, NR0B2, NR1D2, NR1H2, NR1H3, NR2C1, NR2C2, NR2E1, NR2F1, NR2F2, NR2F6, NR4A1, NR5A2, NR6A1, NRBP1, NREP, NRIP1, NRL, NRM, NRN1L, NRP1, NRSN2, NRXN2,
NSA2, NSD2, NSD3, NSFL1C, NSG2, NSL1, NSMAF, NSMCE1, NSMCE3, NSMCE4A, NSRP1, NSUN2, NSUN3, NSUN5, NSUN6, NT5C, NT5C2, NT5C3A, NT5DC1, NT5DC2, NT5DC3, NTMT1, NTSR2, NUB1, NUBP1,
NUBPL, NUCB2, NUCKS1, NUCLEOLIN, NUDC, NUDCD3, NUDT1, NUDT16, NUDT17, NUDT18, NUDT22, NUDT3, NUF2, NUFIP2, NUMA1, NUMB, NUP107, NUP133, NUP153, NUP188, NUP205, NUP210, NUP214, NUP37, NUP42,
NUP43, NUP50, NUP54, NUP58, NUP85, NUP93, NUS1, NUTF2, NUTM1, NVL, NXF1, NXN, NXPH3, OAF, OARD1, OAS3, OAZ1, OAZ3, OBSCN-AS1, ODAD1, ODC1, OGDHL, OGFOD2, OGFR, OGT,
OLFM1, OLFML3, OMA1, ONECUT1, ONECUT2, OPA1, OPLAH, OPRM1, ORAI1, ORC3, ORC4, ORM2, ORMDL2, ORMDL3, OSBP2, OSBPL7, OSBPL8, OSBPL9, OSGEPL1, OSGIN1, OSGIN2, OSMR, OSTF1, OTOP2, OTUB2,
OTUD1, OTUD3, OTUD4, OTUD7B, OTULIN, OVCA2, OVGP1, OXA1L, OXNAD1, OXR1, OXSM, OXSR1, OXTR, P2RX6, P3H2, P3H3, P3H4, P4HA1, P4HB, PA2G4, PAAT, PABIR1, PABPC1, PABPC5, PABPN1,
PACC1, PACRGL, PACS1, PACSIN2, PACSIN3, PAF1, PAFAH1B2, PAFAH1B3, PAFAH2, PAH, PAIP2, PAK1IP1, PAK4, PALB2, PALLD, PALM, PALM2AKAP2, PALMD, PALS1, PAM16, PAN2, PANK1, PANK4, PANX1, PAQR4,
PAQR7, PAQR9, PARD3, PARK7, PARL, PARN, PARP12, PARP16, PARP2, PARP3, PARP9, PARPBP, PASK, PATZ1, PBK, PBX1, PBX3, PC, PCBD2, PCBP1, PCBP2, PCBP4, PCCA, PCCB, PCDH1,
PCDH9, PCDHB13, PCDHB2, PCDHB9, PCDHGB1, PCDHGB4, PCED1A, PCF11, PCGF1, PCGF3, PCGF5, PCGF6, PCID2, PCK1, PCK2, PCLAF, PCMTD1, PCMTD2, PCNP, PCNT, PCNX1, PCNX3, PCNX4, PCOLCE, PCSK1,
PCSK9, PCTP, PCYT2, PDAP1, PDCD10, PDCD11, PDCD5, PDCD6, PDE11A, PDE2A, PDE3B, PDE4A, PDE4C, PDE4D, PDE6D, PDE8A, PDE9A, PDF, PDGFB, PDGFD, PDIA2, PDIA3, PDIA5, PDIA6, PDK4,
PDLIM1, PDLIM2, PDLIM3, PDLIM7, PDPR, PDS5A, PDS5B, PDSS1, PDXDC1, PDXK, PDZD7, PDZD8, PDZD9, PDZK1, PEA15, PEBP1, PEDS1, PEDS1-UBE2V1, PEF1, PELI1, PELP1, PER1, PER2, PES1, PET117,
PEX11A, PEX12, PEX14, PEX3, PEX39, PEX5, PEX5L, PEX6, PFDN1, PFDN2, PFDN4, PFDN5, PFKFB4, PFKL, PFKM, PFN1, PFN2, PGAM5, PGAP1, PGAP2, PGBD1, PGBD5, PGF, PGK1, PGM2,
PGM3, PGP, PGRMC2, PGS1, PHACTR4, PHAX, PHB1, PHB2, PHC2, PHF1, PHF10, PHF11, PHF19, PHF20, PHF21A, PHF23, PHF3, PHF5A, PHF7, PHIP, PHKB, PHKG1, PHLDA1, PHLDB1, PHOSPHO1,
PHRF1, PHYHD1, PHYHIPL, PI4KB, PIAS1, PIAS4, PIDD1, PIERCE1, PIERCE2, PIEZO2, PIGB, PIGBOS1, PIGC, PIGF, PIGG, PIGH, PIGK, PIGL, PIGO, PIGP, PIGQ, PIGS, PIGU, PIGW, PIH1D1,
PIH1D2, PIK3C2B, PIK3IP1, PIK3R1, PIK3R2, PIK3R4, PIKFYVE, PIM1, PIM3, PIMREG, PINK1, PINX1, PIP4K2B, PIP4K2C, PIP4P1, PIP4P2, PIP5K1B, PIP5KL1, PIPOX, PITPNC1, PITPNM1, PITPNM2, PITRM1, PITX1, PIWIL4,
PJA1, PJA2, PJVK, PKD1L2, PKD2, PKDCC, PKIG, PKLR, PKM, PKMYT1, PKN2, PKP3, PKP4, PLA2G15, PLA2G6, PLAA, PLAC8, PLAG1, PLAUR, PLCB1, PLCB3, PLCD3, PLCG1, PLCG2, PLCH1,
PLCXD1, PLCXD2, PLD3, PLEC, PLEKHA3, PLEKHA8, PLEKHB1, PLEKHB2, PLEKHF1, PLEKHF2, PLEKHG2, PLEKHG6, PLEKHH1, PLEKHH2, PLEKHM3, PLEKHO2, PLG, PLGRKT, PLIN2, PLIN3, PLIN5, PLK1, PLK3, PLLP, PLOD1,
PLPP6, PLPPR1, PLS1, PLSCR4, PLXDC1, PLXNA2, PLXNB1, PLXNB3, PLXNC1, PLXND1, PMEL, PMF1, PMM2, PMPCA, PMPCB, PNISR, PNMA1, PNMT, PNN, PNP, PNPLA2, PNPLA3, PNPLA6, PNPLA7, PNPO,
PNPT1, PNRC2, POC1A, POC1B, POC1B-GALNT4, POC5, PODXL2, POFUT1, POFUT2, POFUT3, POFUT4, POGK, POGLUT1, POGZ, POLA2, POLD2, POLD3, POLD4, POLDIP2, POLDIP3, POLE, POLE2, POLE4, POLG2, POLI,
POLK, POLM, POLN, POLQ, POLR1A, POLR1C, POLR1E, POLR1F, POLR1G, POLR1H, POLR2A, POLR2C, POLR2D, POLR2E, POLR2F, POLR2I, POLR2J, POLR2J3, POLR3A, POLR3B, POLR3C, POLR3E, POLR3F, POLR3GL, POLR3K,
POM121, POM121L2, POMGNT2, POMP, POMT1, POMT2, POMZP3, PON2, PON3, POP1, POP4, POR, POT1, POTEF, POU2AF1, POU2AF3, POU2F2, POU4F1, POU6F2, PPA1, PPA2, PPAN, PPARA, PPARGC1A, PPFIA3,
PPHLN1, PPIB, PPIC, PPID, PPIL2, PPIL4, PPIP5K2, PPM1A, PPM1B, PPM1D, PPM1G, PPM1H, PPM1K, PPM1L, PPM1N, PPP1CC, PPP1R11, PPP1R12B, PPP1R12C, PPP1R13L, PPP1R14B, PPP1R2, PPP1R21, PPP1R35, PPP1R37,
PPP1R3B, PPP1R3C, PPP1R3E, PPP1R3G, PPP1R7, PPP1R8, PPP1R9A, PPP1R9B, PPP2CB, PPP2R2A, PPP2R2B, PPP2R3B, PPP2R5B, PPP2R5C, PPP3CC, PPP3R1, PPP4C, PPP4R2, PPP4R3B, PPP5D1P, PPP6C, PPP6R1, PPP6R3, PPRC1, PPT1,
PRAG1, PRAME, PRDM4, PRDX1, PRDX3, PRDX5, PRELID1, PRELID2, PRELID3A, PREPL, PREX1, PRICKLE3, PRICKLE4, PRIM1, PRIM2, PRIMPOL, PRKAB1, PRKAB2, PRKACA, PRKAG1, PRKCA, PRKCE, PRKCG, PRKCH, PRKCI,
PRKCQ, PRKCSH, PRKCZ, PRKD2, PRKD3, PRKDC, PRKRA, PRKRIP1, PRMT1, PRMT2, PRMT2IP, PRMT5, PRMT6, PRMT7, PRND, PRNP, PROCR, PRODH2, PROKR1, PROSER3, PROX1, PROZ, PRPF3, PRPF31, PRPF40A,
PRPF40B, PRPF6, PRPSAP1, PRR11, PRR13, PRR14, PRR14L, PRR15, PRR3, PRR5, PRR5-ARHGAP8, PRR7, PRRC2C, PRRG2, PRRG4, PRRT1B, PRSS12, PRSS27, PRSS56, PRTG, PRUNE1, PSAP, PSCA, PSD, PSD3,
PSMA1, PSMA2, PSMA5, PSMA6, PSMA7, PSMB1, PSMB9, PSMC2, PSMC3, PSMC4, PSMC5, PSMD1, PSMD11, PSMD12, PSMD14, PSMD3, PSMD6, PSMD8, PSMD9, PSME3, PSME4, PSMF1, PSMG3, PSMG4, PSORS1C1,
PSPH, PSTK, PSTPIP1, PTAR1, PTBP3, PTCD1, PTCD2, PTCD3, PTCH1, PTDSS1, PTDSS2, PTEN, PTGDS, PTGER4, PTGES2, PTGES3, PTGES3L, PTGR2, PTHLH, PTK6, PTK7, PTMA, PTMS, PTP4A2, PTP4A3,
PTPA, PTPMT1, PTPN1, PTPN12, PTPN21, PTPN4, PTPN9, PTPRA, PTPRG, PTPRK, PTPRN, PTPRS, PTPRZ1, PTRH2, PTTG1, PTTG1IP, PUM1, PUM2, PUM3, PURB, PUS10, PUS7L, PWP1, PWWP3A, PXDC1,
PXK, PXMP2, PXN, PXT1, PYCARD, PYCR1, PYCR2, PYGB, PYGL, PYM1, PYROXD1, PYROXD2, PYURF, PYY, QARS1, QDPR, QKI, QNG1, QRICH2, QSER1, QSOX1, R3HCC1, R3HDM2, RAB10, RAB11A,
RAB11FIP3, RAB11FIP4, RAB11FIP5, RAB13, RAB14, RAB17, RAB18, RAB1A, RAB1B, RAB20, RAB23, RAB24, RAB27A, RAB29, RAB2A, RAB31, RAB32, RAB37, RAB3A, RAB3C, RAB3D, RAB3IL1, RAB3IP, RAB40C, RAB42,
RAB43, RAB4A, RAB4B, RAB5B, RAB5IF, RAB7A, RABAC1, RABEP1, RABEP2, RABEPK, RABGAP1, RABGGTA, RABGGTB, RABIF, RABL2B, RAC3, RAD1, RAD18, RAD21L1, RAD23A, RAD23B, RAD50, RAD51C, RAD51D, RAD54B,
RAD9A, RAD9B, RADIL, RAF1, RAG1, RAI1, RAI14, RALA, RALGAPA1, RALGAPA2, RALGAPB, RALGDS, RALGPS1, RAMAC, RAMP1, RANBP1, RANBP10, RANBP2, RANBP3, RANBP9, RAP1GAP, RAP2A, RAP2B, RARA, RARRES2,
RARS1, RARS2, RASA1, RASA2, RASA4, RASAL2, RASD1, RASGRF1, RASSF1, RASSF4, RASSF7, RAVER1, RB1, RB1CC1, RBBP4, RBBP5, RBBP6, RBBP9, RBFOX2, RBIS, RBM12, RBM12B, RBM15B, RBM17, RBM18,
RBM19, RBM23, RBM25, RBM28, RBM33, RBM34, RBM39, RBM4, RBM42, RBM45, RBM47, RBM4B, RBM7, RBMX, RBP1, RBP4, RBPJ, RBPJL, RBPMS, RBSN, RC3H1, RC3H2, RCAN1, RCAN3, RCBTB1,
RCC1, RCE1, RCL1, RCN1, RCOR1, RCOR2, RCOR3, RDH10, RDH11, RECK, RECQL, RECQL5, REEP3, REEP4, REL, RELA, RELB, RELN, REPIN1, REPS1, RERE, RERG, RESF1, RESP18, REXO4,
RFC1, RFC3, RFC5, RFESD, RFFL, RFNG, RFPL2, RFT1, RFWD3, RFX3, RFXANK, RFXAP, RGCC, RGMB, RGN, RGPD8, RGS14, RGS2, RGS20, RGS3, RGS5, RGS9, RHBDD1, RHBDF1, RHBDF2,
RHEB, RHOA, RHOC, RHOF, RHOT2, RHOV, RIDA, RILP, RILPL1, RILPL2, RIMOC1, RIN1, RINT1, RIOK2, RIOK3, RIPK1, RIPK2, RIT1, RLF, RLIG1, RMC1, RMDN2, RMDN3, RMI2, RMND1,
RMND5A, RMP64, RNASE4, RNASEH2A, RNASEH2B, RNASEH2C, RNASET2, RND2, RND3, RNF103, RNF111, RNF113A, RNF115, RNF123, RNF126, RNF13, RNF130, RNF138, RNF141, RNF144B, RNF145, RNF146, RNF149, RNF166, RNF168,
RNF169, RNF183, RNF185, RNF19B, RNF2, RNF207, RNF208, RNF215, RNF216, RNF220, RNF24, RNF25, RNF34, RNF38, RNF4, RNF43, RNF44, RNF6, RNF8, RNFT1, RNFT2, RNMT, RNPEPL1, RNPS1, RO60,
ROCK2, ROGDI, ROM1, ROMO1, RP9, RPA3, RPAP1, RPAP2, RPF2, RPGRIP1, RPGRIP1L, RPH3AL, RPIA, RPL10A, RPL11, RPL12, RPL13, RPL13A, RPL14, RPL17, RPL17-C18orf32, RPL18A, RPL19, RPL22, RPL22L1,
RPL23, RPL23A, RPL26L1, RPL27, RPL27A, RPL28, RPL29, RPL3, RPL31, RPL34, RPL35, RPL35A, RPL36, RPL36A, RPL36A-HNRNPH2, RPL36AL, RPL37, RPL37A, RPL39, RPL4, RPL41, RPL5, RPL7, RPL7A, RPL7L1,
RPL8, RPLP0, RPN1, RPP21, RPP25L, RPRD1A, RPRM, RPS10, RPS10-NUDT3, RPS11, RPS14, RPS15, RPS15A, RPS16, RPS17, RPS19, RPS19BP1, RPS20, RPS21, RPS23, RPS24, RPS26, RPS27, RPS27L, RPS28,
RPS29, RPS3, RPS3A, RPS4X, RPS5, RPS6KA4, RPS6KB2, RPS6KC1, RPS7, RPS8, RPS9, RPTOR, RRAGA, RRAGC, RRAS, RRBP1, RREB1, RRM1, RRM2B, RRN3, RRP1, RRP15, RRP1B, RRP36, RRP7A,
RRP8, RRP9, RRS1, RSBN1L, RSL1D1, RSPH1, RSPH3, RSRC1, RTBDN, RTEL1, RTEL1-TNFRSF6B, RTF2, RTKN2, RTL10, RTL9, RTN4, RTN4RL1, RTRAF, RTTN, RUFY1, RUFY2, RUMY2, RUNDC3A, RUNX1, RUSC1,
RUSF1, RUVBL1, RWDD1, RWDD2A, RWDD4, RXRB, RYK, S100A1, S100A11, S100A13, S100A2, S100PBP, SAA4, SAAL1, SACK1D, SACK1G, SACK1H, SACM1L, SAFB, SAFB2, SALL1, SALL2, SALL4, SAMD10, SAMD15,
SAMD3, SAMD4B, SAMM50, SANBR, SAP18, SAP30, SAP30BP, SAPCD2, SAR1A, SAR1B, SARAF, SARDH, SARNP, SART1, SASS6, SAT1, SATB2, SAXO1, SAXO5, SBDS, SBK2, SBNO1, SBNO2, SC5D, SCAF1,
SCAF11, SCAI, SCAMP3, SCAMP5, SCAND1, SCAND3, SCAP, SCAPER, SCARB1, SCCPDH, SCFD1, SCG3, SCG5, SCGN, SCLT1, SCLY, SCN4A, SCN4B, SCN8A, SCN9A, SCNM1, SCNN1G, SCO1, SCO2, SCP2,
SCPEP1, SCRIB, SCRN2, SCRT1, SCUBE1, SDC1, SDC2, SDC4, SDCBP, SDCBP2, SDCCAG8, SDE2, SDF2, SDF4, SDHA, SDHAF1, SDHAF2, SDHAF3, SDHAF4, SDHB, SDK1, SDK2, SEC11A, SEC11C, SEC13,
SEC14L1, SEC14L5, SEC22A, SEC22B, SEC22C, SEC23A, SEC23IP, SEC24A, SEC31A, SEC61A1, SEC61G, SEC62, SECISBP2, SECISBP2L, SECTM1, SEH1L, SELENOF, SELENOH, SELENOM, SELENOP, SELENOS, SEM1, SEMA3B, SEMA3F, SEMA3G,
SEMA4B, SEMA4C, SEMA4G, SEMA6A, SENP1, SENP3, SENP6, SENP7, SENP8, SEPTIN10, SEPTIN2, SEPTIN5, SEPTIN7, SEPTIN8, SEPTIN9, SERBP1, SERF2, SERGEF, SERINC3, SERINC5, SERP1, SERPINA1, SERPINA10, SERPINA11, SERPINA6,
SERPINB1, SERPINB6, SERPINB9, SERPINE2, SERPINF1, SERPINF2, SERPINI1, SERTAD2, SERTAD3, SESN1, SETBP1, SETD1A, SETD1B, SETD3, SETD5, SETD6, SETD9, SETDB2, SEZ6, SEZ6L, SEZ6L2, SF1, SF3A2, SF3A3, SF3B1,
SF3B2, SF3B3, SF3B4, SF3B5, SF3B6, SFI1, SFPQ, SFRP4, SFXN2, SFXN5, SGF29, SGK1, SGK3, SGMS1, SGMS2, SGO1, SGO2, SGSM3, SGTA, SH2B1, SH2B2, SH2B3, SH2D3C, SH2D5, SH2D6,
SH3BGRL2, SH3BGRL3, SH3BP2, SH3BP4, SH3D19, SH3GL1, SH3GLB2, SH3PXD2A, SH3RF1, SH3RF2, SH3TC1, SH3YL1, SHANK2, SHARPIN, SHC2, SHCBP1, SHF, SHFL, SHH, SHLD1, SHLD3, SHMT1, SHOX2, SHQ1, SIAH1,
SIDT2, SIK2, SIK3, SIKE1, SIL1, SIN3A, SINHCAF, SIPA1L3, SIRAL2, SIRPA, SIRT1, SIRT6, SIVA1, SKA2, SKIC3, SKIC8, SKIDA1, SKP2, SLAIN2, SLBP, SLC10A7, SLC12A1, SLC12A2, SLC12A5, SLC12A6,
SLC12A9, SLC13A3, SLC13A5, SLC15A4, SLC16A13, SLC16A3, SLC16A5, SLC16A6, SLC17A2, SLC17A9, SLC18B1, SLC19A1, SLC1A4, SLC1A5, SLC22A11, SLC22A17, SLC22A23, SLC22A31, SLC22A4, SLC22A5, SLC22A7, SLC23A2, SLC24A1, SLC25A1, SLC25A10,
SLC25A12, SLC25A13, SLC25A15, SLC25A16, SLC25A17, SLC25A19, SLC25A20, SLC25A22, SLC25A25, SLC25A26, SLC25A29, SLC25A30, SLC25A35, SLC25A36, SLC25A39, SLC25A40, SLC25A42, SLC25A45, SLC25A5, SLC25A51, SLC25A53, SLC26A2, SLC27A1, SLC27A2, SLC27A5,
SLC29A1, SLC29A3, SLC2A11, SLC2A4, SLC2A4RG, SLC2A8, SLC2A9, SLC30A1, SLC30A3, SLC30A5, SLC30A6, SLC31A2, SLC33A1, SLC33A2, SLC34A1, SLC35A3, SLC35A4, SLC35B1, SLC35B3, SLC35B4, SLC35C1, SLC35D1, SLC35D2, SLC35D4, SLC35E2B,
SLC35F1, SLC35F2, SLC35F3, SLC35F5, SLC35F6, SLC35H1, SLC36A1, SLC36A4, SLC37A2, SLC37A3, SLC38A12, SLC38A2, SLC38A6, SLC38A9, SLC39A1, SLC39A10, SLC39A11, SLC39A13, SLC39A3, SLC39A6, SLC39A8, SLC41A3, SLC43A1, SLC43A2, SLC44A1,
SLC44A3, SLC44A4, SLC45A4, SLC46A1, SLC47A1, SLC49A3, SLC49A4, SLC4A11, SLC4A2, SLC50A1, SLC51B, SLC5A11, SLC5A3, SLC5A9, SLC60A1, SLC60A2, SLC66A3, SLC67A2, SLC68A1, SLC6A12, SLC6A6, SLC71A2, SLC7A11, SLC7A2, SLC7A5,
SLC7A6, SLC7A6OS, SLC7A7, SLC8B1, SLC9A1, SLC9A5, SLC9A6, SLC9A7, SLC9A8, SLC9B1, SLCO2A1, SLCO2B1, SLCO4A1, SLCO4C1, SLF1, SLF2, SLIRP, SLK, SLMAP, SLTM, SLU7, SLX4, SLX4IP, SLX9, SMAD1,
SMAD3, SMAD4, SMAD5, SMAD6, SMAD7, SMAGP, SMAP1, SMARCA2, SMARCA5, SMARCAD1, SMARCB1, SMARCC2, SMARCD2, SMARCE1, SMC2, SMC3, SMC4, SMCO4, SMCR8, SMDT1, SMG1, SMG5, SMG6, SMG7, SMG8,
SMIM1, SMIM10L1, SMIM12, SMIM13, SMIM26, SMIM29, SMIM30, SMIM5, SMIM7, SMIM8, SMO, SMOC1, SMOX, SMPD3, SMPD4, SMPDL3A, SMTN, SMUG1, SMURF1, SMYD2, SMYD4, SMYD5, SNAI1, SNAP23, SNAP47,
SNAPC2, SNAPC3, SNAPC4, SNAPC5, SNAPIN, SNF8, SNORC, SNPH, SNRNP200, SNRNP25, SNRNP27, SNRPA, SNRPA1, SNRPB, SNRPB2, SNRPC, SNRPD1, SNRPD3, SNRPE, SNRPF, SNRPN, SNTB2, SNTG1, SNURF, SNX1,
SNX10, SNX13, SNX14, SNX15, SNX17, SNX18, SNX22, SNX25, SNX29, SNX30, SNX4, SNX5, SNX6, SNX7, SNX9, SOAT1, SOAT2, SOCS2, SOCS3, SOCS4, SOCS6, SOCS7, SOD1, SOD2, SON,
SORBS1, SORBS3, SORD, SORL1, SORT1, SOS1, SOS2, SOWAHA, SOWAHC, SOWAHD, SOX13, SOX5, SOX7, SP100, SP140L, SP2, SP3, SP4, SP5, SP6, SP7, SPACA5, SPACA9, SPAG1, SPAG4,
SPAG5, SPAG7, SPAG8, SPAST, SPATA13, SPATA17, SPATA20, SPATA2L, SPATA4, SPATA7, SPATS2, SPATS2L, SPC24, SPCS2, SPECC1, SPECC1L, SPG11, SPG21, SPG7, SPHK1, SPIDR, SPIN2B, SPINK9, SPIRE2, SPMIP4,
SPMIP5, SPNS1, SPOCD1, SPOCK1, SPOCK2, SPOP, SPOUT1, SPPL2A, SPPL3, SPR, SPRED1, SPRED2, SPRING, SPRY1, SPRY2, SPRYD4, SPRYD7, SPSB3, SPTAN1, SPTB, SPTBN1, SPTBN4, SPTLC1, SPTLC2, SPTY2D1,
SQSTM1, SRARP, SRBD1, SRC, SRCAP, SRCIN1, SRD5A1, SREBF1, SREK1, SREK1IP1, SRFBP1, SRGAP1, SRGAP2C, SRP68, SRP72, SRP9, SRPK1, SRPK2, SRPRB, SRRM1, SRRM3, SRRT, SRSF1, SRSF10, SRSF11,
SRSF3, SRSF4, SRSF5, SRSF6, SRSF8, SRXN1, SS18, SS18L1, SS18L2, SSB, SSBP1, SSBP3, SSBP4, SSC4D, SSH2, SSNA1, SSR1, SSR3, SSRP1, SSTR5, SSU72, SSUH2, ST3GAL4, ST3GAL5, ST6GAL1,
ST6GALNAC2, ST6GALNAC4, ST6GALNAC6, ST7L, STAG1, STAG2, STAP2, STAR, STARD10, STARD13, STARD3, STARD4, STARD6, STARD7, STAT1, STAT2, STAT3, STAT4, STAT5B, STAT6, STAU1, STC2, STEAP1, STEAP1B, STEAP2,
STEAP3, STIL, STIM1, STIM2, STIP1, STK16, STK17A, STK24, STK25, STK26, STK32C, STK36, STK38, STK38L, STK4, STKLD1, STMN3, STMP1, STN1, STOM, STOML1, STOML2, STON2, STPG1, STRADB,
STRAP, STRIP1, STRIP2, STRN, STRN3, STRN4, STUM, STX16, STX16-NPEPL1, STX18, STX1A, STX3, STX8, STXBP1, STXBP3, STXBP4, STXBP5, STXBP5L, STYK1, STYXL1, SUB1, SUCO, SUDS3, SUFU, SUGCT,
SUGP2, SULF2, SULT1A1, SULT1C2, SULT2A1, SULT6B1, SUMF1, SUMO1, SUN3, SUPT3H, SUPT5H, SUPT6H, SURF1, SURF2, SURF4, SURF6, SUSD2, SUSD6, SUV39H2, SVIL, SVIP, SVOP, SWSAP1, SWT1, SYAP1,
SYBU, SYCE1L, SYCE3, SYDE2, SYF2, SYMPK, SYN1, SYN3, SYNCRIP, SYNE1, SYNE4, SYNGAP1, SYNGR2, SYNJ1, SYNJ2, SYNRG, SYP, SYPL1, SYS1, SYS1-DBNDD2, SYT17, SYT7, SYT8, SYTL1, SYVN1,
SZRD1, TAB1, TAB2, TAB3, TACC1, TACC2, TACC3, TACO1, TADA3, TAF11, TAF12, TAF13, TAF15, TAF1B, TAF1C, TAF2, TAF3, TAF4, TAF5, TAF8, TAF9B, TAFA2, TAFA4, TAFA5, TAMM41,
TANC1, TANGO2, TANGO6, TAOK3, TAP1, TAP2, TARBP1, TARS1, TARS2, TAS1R1, TASOR2, TASP1, TATDN1, TATDN2, TATDN3, TBC1D12, TBC1D13, TBC1D14, TBC1D16, TBC1D17, TBC1D19, TBC1D22A, TBC1D22B, TBC1D4, TBC1D5,
TBC1D8, TBC1D9B, TBCA, TBCB, TBCC, TBCCD1, TBCD, TBL1X, TBL1XR1, TBL3, TBP, TBPL1, TBX2, TBX6, TCAF1, TCAF2C, TCAIM, TCEA1, TCEA2, TCERG1, TCF12, TCF19, TCF25, TCF3, TCFL5,
TCHP, TCIRG1, TCOF1, TCP1, TCP11L2, TCTA, TCTN3, TDG, TDP1, TDP2, TDRD7, TDRKH, TDRP, TEAD3, TEAD4, TECPR2, TEDC1, TEF, TEFM, TELO2, TENT4A, TENT5A, TEPSIN, TERF1, TESC,
TESK1, TESK2, TET1, TET2, TEX10, TEX14, TEX19, TEX2, TEX22, TEX264, TEX38, TEX48, TEX9, TFEB, TFF3, TFG, TFIP11, TFPT, TFR2, TFRC, TGDS, TGFA, TGFB1, TGFBI, TGFBR2,
TGFBR3, TGFBR3L, TGIF1, TGIF2, TGM2, TGOLN2, TGS1, THADA, THAP12, THAP3, THAP4, THAP7, THAP8, THBS3, THEM4, THOC3, THOC5, THOC6, THOC7, THOP1, THRAP3, THTPA, THUMPD1, THUMPD2, THYN1,
TICRR, TIFA, TIGD1, TIGD2, TIGD3, TIGD4, TIGD5, TIGD6, TIMELESS, TIMM10, TIMM13, TIMM17A, TIMM22, TIMM29, TIMM44, TIMM50, TIMP1, TIMP2, TIMP3, TINAGL1, TINF2, TIPARP, TIPE1, TIPE2, TIPIN,
TIPRL, TJAP1, TJP1, TJP3, TK2, TKFC, TKT, TLCD1, TLCD3B, TLCD4, TLCD4-RWDD3, TLE1, TLE2, TLE3, TLE5, TLE6, TLK1, TLL2, TLN1, TLNRD1, TLX2, TM2D1, TM2D2, TM4SF5, TM6SF2,
TM7SF2, TM9SF1, TM9SF2, TM9SF4, TMA16, TMBIM1, TMBIM6, TMC4, TMC6, TMC7, TMC8, TMCC2, TMCO2, TMCO4, TMED2, TMED8, TMEM101, TMEM106A, TMEM106B, TMEM107, TMEM116, TMEM120A, TMEM120B, TMEM123, TMEM126A,
TMEM126B, TMEM127, TMEM128, TMEM129, TMEM131, TMEM132A, TMEM134, TMEM135, TMEM140, TMEM144, TMEM147, TMEM14A, TMEM14B, TMEM150B, TMEM167B, TMEM168, TMEM170A, TMEM170B, TMEM177, TMEM179, TMEM179B, TMEM18, TMEM182, TMEM184A, TMEM185B,
TMEM186, TMEM198, TMEM200A, TMEM203, TMEM216, TMEM217, TMEM218, TMEM220, TMEM222, TMEM223, TMEM229B, TMEM230, TMEM234, TMEM237, TMEM242, TMEM243, TMEM248, TMEM25, TMEM256, TMEM256-PLSCR3, TMEM258, TMEM259, TMEM266, TMEM268, TMEM35B,
TMEM37, TMEM38A, TMEM39A, TMEM39B, TMEM41A, TMEM44, TMEM45A, TMEM50B, TMEM52, TMEM62, TMEM63A, TMEM63B, TMEM64, TMEM68, TMEM69, TMEM70, TMEM72, TMEM74B, TMEM79, TMEM80, TMEM82, TMEM87B, TMEM91, TMEM98, TMEM9B,
TMOD3, TMPO, TMSB10, TMTC2, TMTC4, TMX3, TNFAIP1, TNFAIP2, TNFAIP3, TNFRSF10B, TNFRSF10C, TNFRSF10D, TNFRSF12A, TNFRSF1A, TNFRSF21, TNIP1, TNK1, TNK2, TNNI3K, TNNT1, TNPO1, TNPO2, TNRC6B, TNRC6C, TNS1,
TNS2, TOB1, TOB2, TOE1, TOMM20, TOMM22, TOMM34, TOMM40, TOMM5, TOMM6, TONSL, TOP1MT, TOP2B, TOP3A, TOP3B, TOP6BL, TOPORS, TOR1A, TOR1AIP1, TOR2A, TOR3A, TOX3, TP53BP2, TP53I11, TP53I13,
TP53I3, TP53INP1, TPCN1, TPCN2, TPD52, TPD52L1, TPD52L2, TPGS1, TPH2, TPI1, TPK1, TPM4, TPPP, TPRA1, TPRKB, TPRN, TPST1, TPT1, TRABD2A, TRABD2B, TRADD, TRAF1, TRAF3IP2, TRAF7, TRAIP,
TRAK2, TRAM1, TRAP1, TRAPPC1, TRAPPC10, TRAPPC11, TRAPPC12, TRAPPC13, TRAPPC3, TRAPPC5, TRAPPC6B, TRAPPC8, TRAPPC9, TRDMT1, TREX1, TREX2, TRIAP1, TRIB1, TRIB2, TRIB3, TRIM13, TRIM15, TRIM2, TRIM23, TRIM24,
TRIM25, TRIM26, TRIM29, TRIM32, TRIM33, TRIM36, TRIM4, TRIM41, TRIM44, TRIM45, TRIM46, TRIM47, TRIM50, TRIM52, TRIM56, TRIM62, TRIM67, TRIM69, TRIM8, TRIM9, TRIP10, TRIP11, TRIP4, TRIR, TRIT1,
TRMO, TRMT1, TRMT11, TRMT112, TRMT13, TRMT1L, TRMT2A, TRMT44, TRMT5, TRMT6, TRMT61B, TRMU, TRNAU1AP, TRNP1, TROAP, TRPC1, TRPC7, TRPM4, TRPM6, TRPT1, TRPV3, TRUB1, TRUB2, TSACC, TSC1,
TSC22D2, TSC22D3, TSC22D4, TSEN15, TSEN2, TSEN34, TSEN54, TSFM, TSG101, TSGA10, TSHR, TSKU, TSLIG1, TSLIG2, TSLIG3A, TSLIG3B, TSLIG3C, TSN, TSNAX, TSNAX-DISC1, TSNAXIP1, TSPAN10, TSPAN12, TSPAN3, TSPAN31,
TSPAN4, TSPOAP1, TSPYL1, TSR2, TSSC4, TSSK3, TSSK6, TST, TSTD3P, TTBK1, TTC12, TTC14, TTC19, TTC21B, TTC23, TTC27, TTC28, TTC3, TTC31, TTC32, TTC33, TTC39C, TTC4, TTC5, TTC9C,
TTF2, TTI2, TTL, TTLL1, TTLL11, TTLL12, TTLL4, TTLL5, TTLL6, TTPAL, TTR, TUBA1B, TUBA1C, TUBA4A, TUBA8, TUBB, TUBB2A, TUBB3, TUBG2, TUBGCP3, TUBGCP5, TUBGCP6, TUFM, TULP3, TULP4,
TUT1, TVP23B, TVP23C, TWNK, TWSG1, TXN, TXNDC11, TXNDC15, TXNDC17, TXNDC5, TXNDC9, TXNIP, TXNL1, TXNL4A, TXNL4B, TXNRD1, TXNRD2, TYK2, TYRO3, TYSND1, TYW1, TYW1B, TYW3, TZMP1, U2AF2,
U2SURP, UAP1, UBA2, UBA52, UBA6, UBAC1, UBAC2, UBALD1, UBALD2, UBAP1, UBAP2L, UBASH3B, UBB, UBC, UBE2C, UBE2D1, UBE2D2, UBE2D3, UBE2E1, UBE2F, UBE2F-SCLY, UBE2G2, UBE2H, UBE2J2, UBE2L3,
UBE2L5, UBE2L6, UBE2M, UBE2N, UBE2Q1, UBE2V2, UBE2Z, UBE3A, UBE3B, UBE3D, UBE4A, UBE4B, UBFD1, UBIAD1, UBL3, UBL5, UBL7, UBN1, UBOX5, UBQLN1, UBQLN2, UBQLN4, UBR1, UBR2, UBR3,
UBR4, UBR5, UBR7, UBTF, UBXN1, UBXN11, UBXN2A, UBXN2B, UBXN4, UBXN6, UCHL5, UCP2, UFL1, UFM1, UFSP2, UGCG, UGDH, UGGT1, UGGT2, UGP2, UGT2A3, UGT2B4, UHMK1, UHRF1, UIMC1,
ULK1, ULK4, UMAD1, UMODL1, UMPS, UNC13A, UNC13B, UNC45A, UNC50, UNC5B, UNC80, UNK, UPB1, UPF1, UPF3A, UPK2, UPK3BL1, UPP2, UQCC4, UQCC5, UQCC6, UQCR11, UQCRC1, UQCRC2, UQCRH,
UQCRQ, URB1, URB2, UROD, UROS, USE1, USF2, USH1G, USHBP1, USP10, USP11, USP12, USP13, USP14, USP15, USP19, USP2, USP21, USP22, USP28, USP30, USP31, USP32, USP33, USP36,
USP39, USP4, USP40, USP43, USP45, USP47, USP53, USP54, USP7, USPL1, UTP23, UTP25, UTP4, UTP6, UTRN, UTS2B, UVSSA, VAMP2, VAMP3, VAMP4, VAMP7, VAMP8, VAPA, VARS1, VARS2,
VASP, VAV2, VCF1, VCF2, VCPKMT, VDAC1, VDAC2, VEGFA, VEGFB, VEZF1, VEZT, VGF, VGLL4, VIL1, VILL, VIRMA, VMA12, VMA22, VMAC, VMP1, VNN3P, VOPP1, VPS11, VPS13A, VPS13B,
VPS13D, VPS16, VPS25, VPS26A, VPS26C, VPS29, VPS33A, VPS33B, VPS36, VPS37A, VPS37D, VPS39, VPS41, VPS45, VPS51, VPS53, VPS54, VPS72, VRK1, VRK3, VRTN, VSIG10, VSNL1, VTA1, VTI1A,
VTN, VWA1, VWA7, VWA8, VWC2L, VWCE, WAC, WARS1, WAS, WASF1, WASHC2A, WASHC2C, WASHC3, WBP4, WDCP, WDFY1, WDFY2, WDHD1, WDPCP, WDR11, WDR20, WDR24, WDR25, WDR31, WDR36,
WDR37, WDR38, WDR41, WDR43, WDR47, WDR48, WDR59, WDR6, WDR62, WDR70, WDR73, WDR74, WDR75, WDR76, WDR77, WDR81, WDR83, WDR83OS, WDR89, WDR90, WDR91, WDR93, WDSUB1, WFDC2, WFDC3,
WHAMM, WIPF2, WIZ, WNT2B, WRAP53, WRNIP1, WSB1, WSB2, WTAP, WTIP, WWC1, WWC2, WWP2, XKR9, XPC, XPO6, XRCC2, XRCC3, XRCC6, XRN1, XRRA1, XTBD1, XXYLT1, XYLB, YAE1,
YAF2, YAP1, YARS1, YBEY, YBX1, YEATS4, YIPF1, YIPF2, YIPF3, YIPF6, YJU2, YJU2B, YKT6, YLPM1, YME1L1, YPEL1, YPEL5, YTHDC1, YTHDC2, YTHDF2, YWHAE, YWHAG, YWHAH, YWHAQ, YWHAZ,
YY1AP1, ZAR1L, ZBED4, ZBED5, ZBED6, ZBED8L, ZBTB10, ZBTB14, ZBTB17, ZBTB20, ZBTB21, ZBTB24, ZBTB33, ZBTB34, ZBTB35, ZBTB37, ZBTB38, ZBTB4, ZBTB40, ZBTB41, ZBTB44, ZBTB45, ZBTB9, ZC2HC1A, ZC2HC1C,
ZC3H10, ZC3H11A, ZC3H12A, ZC3H14, ZC3H15, ZC3H3, ZC3H6, ZC3H7A, ZC3H7B, ZC3H8, ZC3HC1, ZCCHC10, ZCCHC14, ZCCHC2, ZCCHC4, ZCCHC9, ZCRB1, ZDHHC1, ZDHHC11, ZDHHC12, ZDHHC14, ZDHHC17, ZDHHC18, ZDHHC20, ZDHHC6,
ZDHHC7, ZER1, ZFAND1, ZFAND2B, ZFAND4, ZFAND5, ZFHX2, ZFHX3, ZFP1, ZFP30, ZFP36, ZFP37, ZFP69B, ZFP82, ZFP90, ZFPL1, ZFR, ZFTRAF1, ZFX, ZFYVE21, ZFYVE27, ZFYVE28, ZFYVE9, ZGPAT, ZGRF1,
ZHX1, ZKSCAN2, ZKSCAN3, ZKSCAN5, ZKSCAN8, ZMAT2, ZMAT3, ZMIZ1, ZMPSTE24, ZMYM2, ZMYM5, ZMYM6, ZMYND15, ZMYND8, ZNF101, ZNF106, ZNF117, ZNF12, ZNF121, ZNF136, ZNF138, ZNF143, ZNF148, ZNF16, ZNF165,
ZNF174, ZNF181, ZNF182, ZNF185, ZNF20, ZNF202, ZNF205, ZNF207, ZNF212, ZNF213, ZNF217, ZNF221, ZNF23, ZNF232, ZNF233, ZNF235, ZNF236, ZNF248, ZNF250, ZNF251, ZNF256, ZNF26, ZNF260, ZNF263, ZNF264,
ZNF266, ZNF268, ZNF274, ZNF277, ZNF28, ZNF280A, ZNF280D, ZNF282, ZNF286A, ZNF286B, ZNF292, ZNF296, ZNF3, ZNF30, ZNF300, ZNF317, ZNF318, ZNF320, ZNF322, ZNF324, ZNF324B, ZNF329, ZNF331, ZNF334, ZNF337,
ZNF341, ZNF343, ZNF345, ZNF350, ZNF354A, ZNF354B, ZNF37A, ZNF384, ZNF385A, ZNF391, ZNF395, ZNF396, ZNF398, ZNF408, ZNF416, ZNF417, ZNF419, ZNF420, ZNF425, ZNF428, ZNF432, ZNF438, ZNF439, ZNF44, ZNF441,
ZNF443, ZNF444, ZNF445, ZNF45, ZNF451, ZNF460, ZNF461, ZNF468, ZNF473, ZNF48, ZNF484, ZNF491, ZNF496, ZNF503, ZNF507, ZNF516, ZNF518A, ZNF519, ZNF526, ZNF527, ZNF529, ZNF540, ZNF543, ZNF549, ZNF554,
ZNF555, ZNF556, ZNF557, ZNF561, ZNF563, ZNF564, ZNF569, ZNF57, ZNF570, ZNF571, ZNF572, ZNF573, ZNF574, ZNF575, ZNF579, ZNF580, ZNF581, ZNF582, ZNF585A, ZNF589, ZNF592, ZNF593, ZNF594, ZNF596, ZNF598,
ZNF605, ZNF606, ZNF609, ZNF610, ZNF614, ZNF615, ZNF616, ZNF621, ZNF623, ZNF624, ZNF629, ZNF638, ZNF644, ZNF652, ZNF653, ZNF654, ZNF655, ZNF658, ZNF664, ZNF670, ZNF670-ZNF695, ZNF684, ZNF688, ZNF696, ZNF7,
ZNF706, ZNF709, ZNF713, ZNF721, ZNF74, ZNF740, ZNF746, ZNF749, ZNF765, ZNF766, ZNF77, ZNF770, ZNF773, ZNF775, ZNF778, ZNF780B, ZNF781, ZNF782, ZNF786, ZNF787, ZNF79, ZNF790, ZNF792, ZNF8, ZNF805,
ZNF813, ZNF821, ZNF823, ZNF827, ZNF83, ZNF830, ZNF839, ZNF841, ZNF843, ZNF846, ZNF865, ZNF875, ZNF879, ZNG1A, ZNG1C, ZNG1E, ZNG1F, ZNHIT3, ZNHIT6, ZNRD2, ZNRF1, ZNRF2, ZNRF3, ZPR1, ZSCAN12,
ZSCAN16, ZSCAN21, ZSCAN22, ZSCAN25, ZSCAN26, ZSCAN30, ZSCAN32, ZSCAN9, ZSWIM4, ZSWIM7, ZSWIM9, ZUP1, ZWILCH, ZXDC, ZYX, ZZEF1, ZZZ3
